Gene list: frog
Species: Homo sapiens
Database: Harmonizome dataset GeneRIF Biological Term Annotations
Set type: biological term
Association: gene-biological term associations from literature-supported statements describing functions of genes
Measurement: association by literature curation

Genes (9):
- TFF2 (trefoil factor 2)
- MSGN1 (mesogenin 1)
- NTS (neurotensin)
- DEFA1 (defensin alpha 1)
- THA1P (threonine aldolase 1, pseudogene)
- F2RL3 (F2R like thrombin or trypsin receptor 3)
- NR1I2 (nuclear receptor subfamily 1 group I member 2)
- SUV39H2 (SUV39H2 histone lysine methyltransferase)
- QRFP (pyroglutamylated RFamide peptide)
